Central support cells, Hair
Danio rerio, singleCellBase

Papers: scRNA-Seq reveals distinct stem cell populations that drive hair cell regeneration after loss of Fgf and Notch signaling
Tissue: Hair

Markers, PMID 30681411 (5):
isl1a, gata2b, prox1a, lfng, ebf3a
